Cell type: Neutrophil, Blood vessel, Angiosarcoma
Species: Homo sapiens
Database: CellMarker 2.0
Cell Ontology: CL:0000775
Papers: Multiomic analysis and immunoprofiling reveal distinct subtypes of human angiosarcoma. The Journal of clinical investigation 2020 (PMID 33016928)
Tissue: Blood vessel
Condition: Angiosarcoma

Marker genes (1):
- FUT4 (fucosyltransferase 4): reported as CD15; experiment (PMID 33016928)
